# WDR36

Organism: Homo sapiens
Source: Enrichr library BioPlex 2017
Set type: proteins that physically interact with the named protein or belong to its complex
Resource: http://bioplex.hms.harvard.edu/

Genes (11):
BBS7, FBL, FGF3, FGF8, HAVCR2, HSD3B2, MECP2, RBM4, RPL18A, TBL1Y, ZNF71
